ESLICARBAZEPINE ACETATE
Homo sapiens, Probes & Drugs

Targets (14):
- SCN3A (sodium voltage-gated channel alpha subunit 3): blocker, inhibitor; drug target
- CACNA1G (calcium voltage-gated channel subunit alpha1 G): inhibitor
- SCN2A (sodium voltage-gated channel alpha subunit 2): blocker, inhibitor; drug target
- SCN5A (sodium voltage-gated channel alpha subunit 5): blocker, inhibitor; drug target
- SCN1A (sodium voltage-gated channel alpha subunit 1): blocker, inhibitor; drug target
- CACNA1H (calcium voltage-gated channel subunit alpha1 H): inhibitor
- SCN11A (sodium voltage-gated channel alpha subunit 11): blocker, inhibitor; drug target
- SCN10A (sodium voltage-gated channel alpha subunit 10): blocker, inhibitor; drug target
- SCN8A (sodium voltage-gated channel alpha subunit 8): blocker, inhibitor; drug target
- CACNA1I (calcium voltage-gated channel subunit alpha1 I): inhibitor
- SCN4A (sodium voltage-gated channel alpha subunit 4): blocker, inhibitor; drug target
- P2RX4 (purinergic receptor P2X 4): antagonist
- SCN9A (sodium voltage-gated channel alpha subunit 9): blocker, inhibitor; drug target
- SCN7A (sodium voltage-gated channel alpha subunit 7): blocker, inhibitor; drug target
